# positive regulation of microtubule plus-end binding (GO:1903033)

Organism: Mus musculus
Source: miEAA, GO Annotations indirect mature

microRNAs (18):
mmu-miR-546, mmu-miR-298-5p, mmu-miR-17-5p, mmu-miR-709, mmu-miR-101a-3p, mmu-miR-34b-5p, mmu-miR-449a-5p, mmu-miR-363-5p, mmu-miR-449c-5p, mmu-miR-129-1-3p, mmu-miR-1946a, mmu-miR-144-3p, mmu-miR-34c-5p, mmu-miR-1946b, mmu-miR-34a-5p, mmu-miR-129-2-3p, mmu-miR-449b, mmu-miR-101b-3p
